# PI3K-Akt signaling pathway

Organism: Mus musculus
Source: miEAA, KEGG mature

microRNAs (405):
mmu-let-7a-5p, mmu-let-7b-5p, mmu-let-7c-5p, mmu-let-7d-5p, mmu-let-7e-5p, mmu-let-7f-5p, mmu-let-7g-5p, mmu-let-7i-5p, mmu-miR-100-5p, mmu-miR-101a-3p, mmu-miR-101b-3p, mmu-miR-103-3p, mmu-miR-105, mmu-miR-106a-5p, mmu-miR-106b-5p, mmu-miR-107-3p, mmu-miR-10a-3p, mmu-miR-10a-5p, mmu-miR-10b-5p, mmu-miR-1187, mmu-miR-1188-5p, mmu-miR-1190, mmu-miR-1192, mmu-miR-1194, mmu-miR-1195,
mmu-miR-1198-5p, mmu-miR-1199-5p, mmu-miR-122-5p, mmu-miR-124-3p, mmu-miR-124-5p, mmu-miR-1251-5p, mmu-miR-125a-5p, mmu-miR-125b-5p, mmu-miR-1264-3p, mmu-miR-126a-3p, mmu-miR-126a-5p, mmu-miR-129-1-3p, mmu-miR-129-2-3p, mmu-miR-129-5p, mmu-miR-132-3p, mmu-miR-133a-3p, mmu-miR-134-5p, mmu-miR-136-5p, mmu-miR-138-5p, mmu-miR-139-5p, mmu-miR-140-3p, mmu-miR-141-3p, mmu-miR-142a-3p, mmu-miR-143-3p, mmu-miR-144-3p,
mmu-miR-145a-5p, mmu-miR-146a-3p, mmu-miR-146a-5p, mmu-miR-146b-5p, mmu-miR-148a-3p, mmu-miR-148b-3p, mmu-miR-149-5p, mmu-miR-150-5p, mmu-miR-151-5p, mmu-miR-152-3p, mmu-miR-155-5p, mmu-miR-15a-5p, mmu-miR-15b-5p, mmu-miR-16-5p, mmu-miR-17-3p, mmu-miR-17-5p, mmu-miR-181a-5p, mmu-miR-181b-5p, mmu-miR-181c-5p, mmu-miR-181d-5p, mmu-miR-182-5p, mmu-miR-1839-5p, mmu-miR-184-3p, mmu-miR-1843a-5p, mmu-miR-1843b-5p,
mmu-miR-185-5p, mmu-miR-188-5p, mmu-miR-1892, mmu-miR-1894-5p, mmu-miR-1896, mmu-miR-1897-5p, mmu-miR-1898, mmu-miR-18a-5p, mmu-miR-1902, mmu-miR-1903, mmu-miR-1904, mmu-miR-1906, mmu-miR-1907, mmu-miR-190a-5p, mmu-miR-1912-3p, mmu-miR-1927, mmu-miR-1933-5p, mmu-miR-1934-5p, mmu-miR-1936, mmu-miR-193b-3p, mmu-miR-1941-3p, mmu-miR-1941-5p, mmu-miR-1943-5p, mmu-miR-1946a, mmu-miR-1946b,
mmu-miR-1949, mmu-miR-1950, mmu-miR-1953, mmu-miR-1954, mmu-miR-1955-3p, mmu-miR-195a-5p, mmu-miR-1960, mmu-miR-1961, mmu-miR-1968-5p, mmu-miR-1971, mmu-miR-1981-5p, mmu-miR-199a-3p, mmu-miR-199b-3p, mmu-miR-19a-3p, mmu-miR-19b-3p, mmu-miR-1a-3p, mmu-miR-1b-3p, mmu-miR-1b-5p, mmu-miR-200a-3p, mmu-miR-200b-3p, mmu-miR-200c-3p, mmu-miR-202-3p, mmu-miR-203-3p, mmu-miR-204-5p, mmu-miR-205-5p,
mmu-miR-206-3p, mmu-miR-207, mmu-miR-208a-3p, mmu-miR-208a-5p, mmu-miR-208b-3p, mmu-miR-20a-5p, mmu-miR-20b-5p, mmu-miR-210-3p, mmu-miR-211-5p, mmu-miR-212-3p, mmu-miR-212-5p, mmu-miR-214-3p, mmu-miR-216a-5p, mmu-miR-216b-5p, mmu-miR-217-5p, mmu-miR-219a-5p, mmu-miR-21a-5p, mmu-miR-22-3p, mmu-miR-221-3p, mmu-miR-222-3p, mmu-miR-223-3p, mmu-miR-23a-3p, mmu-miR-23a-5p, mmu-miR-24-3p, mmu-miR-26a-5p,
mmu-miR-26b-5p, mmu-miR-27a-3p, mmu-miR-27a-5p, mmu-miR-28a-5p, mmu-miR-291a-3p, mmu-miR-291a-5p, mmu-miR-291b-3p, mmu-miR-291b-5p, mmu-miR-294-3p, mmu-miR-295-3p, mmu-miR-296-3p, mmu-miR-296-5p, mmu-miR-297a-5p, mmu-miR-297b-3p, mmu-miR-297b-5p, mmu-miR-297c-5p, mmu-miR-298-5p, mmu-miR-29a-3p, mmu-miR-29a-5p, mmu-miR-29b-1-5p, mmu-miR-29b-3p, mmu-miR-29c-3p, mmu-miR-301a-3p, mmu-miR-301b-3p, mmu-miR-302a-3p,
mmu-miR-302b-3p, mmu-miR-302d-3p, mmu-miR-3057-5p, mmu-miR-3059-5p, mmu-miR-3060-3p, mmu-miR-3063-3p, mmu-miR-3064-5p, mmu-miR-3065-5p, mmu-miR-3067-5p, mmu-miR-3068-5p, mmu-miR-3071-5p, mmu-miR-3074-2-3p, mmu-miR-3077-3p, mmu-miR-3078-5p, mmu-miR-3082-5p, mmu-miR-3085-3p, mmu-miR-3086-3p, mmu-miR-3087-3p, mmu-miR-3088-3p, mmu-miR-3089-5p, mmu-miR-3090-5p, mmu-miR-3095-5p, mmu-miR-3097-3p, mmu-miR-3097-5p, mmu-miR-3098-3p,
mmu-miR-30a-5p, mmu-miR-30b-5p, mmu-miR-30c-5p, mmu-miR-30d-5p, mmu-miR-30e-5p, mmu-miR-31-5p, mmu-miR-3100-3p, mmu-miR-3100-5p, mmu-miR-3102-3p, mmu-miR-3102-5p, mmu-miR-3104-5p, mmu-miR-3105-3p, mmu-miR-3105-5p, mmu-miR-3106-5p, mmu-miR-3108-5p, mmu-miR-3110-5p, mmu-miR-320-3p, mmu-miR-322-5p, mmu-miR-323-5p, mmu-miR-324-3p, mmu-miR-329-3p, mmu-miR-335-3p, mmu-miR-335-5p, mmu-miR-337-3p, mmu-miR-338-3p,
mmu-miR-338-5p, mmu-miR-339-5p, mmu-miR-340-5p, mmu-miR-342-3p, mmu-miR-342-5p, mmu-miR-343, mmu-miR-344-3p, mmu-miR-344c-3p, mmu-miR-344d-3p, mmu-miR-344e-3p, mmu-miR-344f-3p, mmu-miR-346-3p, mmu-miR-3470a, mmu-miR-3470b, mmu-miR-3473a, mmu-miR-3473c, mmu-miR-3473d, mmu-miR-3475-3p, mmu-miR-34a-3p, mmu-miR-34a-5p, mmu-miR-34b-5p, mmu-miR-34c-5p, mmu-miR-350-3p, mmu-miR-362-3p, mmu-miR-362-5p,
mmu-miR-363-5p, mmu-miR-365-3p, mmu-miR-369-3p, mmu-miR-370-3p, mmu-miR-374b-5p, mmu-miR-375-3p, mmu-miR-377-3p, mmu-miR-378a-3p, mmu-miR-380-3p, mmu-miR-381-3p, mmu-miR-384-5p, mmu-miR-3971, mmu-miR-409-5p, mmu-miR-410-3p, mmu-miR-410-5p, mmu-miR-425-5p, mmu-miR-429-3p, mmu-miR-431-5p, mmu-miR-433-3p, mmu-miR-448-3p, mmu-miR-449a-5p, mmu-miR-449b, mmu-miR-449c-5p, mmu-miR-450b-3p, mmu-miR-450b-5p,
mmu-miR-451a, mmu-miR-452-5p, mmu-miR-465a-5p, mmu-miR-465b-5p, mmu-miR-465c-5p, mmu-miR-466a-3p, mmu-miR-466a-5p, mmu-miR-466b-3p, mmu-miR-466c-3p, mmu-miR-466d-3p, mmu-miR-466d-5p, mmu-miR-466e-3p, mmu-miR-466e-5p, mmu-miR-466f, mmu-miR-466f-3p, mmu-miR-466f-5p, mmu-miR-466g, mmu-miR-466h-5p, mmu-miR-466i-3p, mmu-miR-466i-5p, mmu-miR-466j, mmu-miR-466k, mmu-miR-466l-3p, mmu-miR-466l-5p, mmu-miR-466m-3p,
mmu-miR-466m-5p, mmu-miR-466n-3p, mmu-miR-466n-5p, mmu-miR-466o-3p, mmu-miR-466p-3p, mmu-miR-466p-5p, mmu-miR-466q, mmu-miR-467f, mmu-miR-467g, mmu-miR-486a-5p, mmu-miR-491-5p, mmu-miR-494-3p, mmu-miR-495-3p, mmu-miR-497a-5p, mmu-miR-499-5p, mmu-miR-500-3p, mmu-miR-501-3p, mmu-miR-503-5p, mmu-miR-504-5p, mmu-miR-5098, mmu-miR-5101, mmu-miR-511-3p, mmu-miR-5110, mmu-miR-5113, mmu-miR-5114,
mmu-miR-5120, mmu-miR-5125, mmu-miR-5127, mmu-miR-5133, mmu-miR-5135, mmu-miR-539-3p, mmu-miR-539-5p, mmu-miR-540-3p, mmu-miR-541-5p, mmu-miR-542-3p, mmu-miR-543-3p, mmu-miR-546, mmu-miR-568, mmu-miR-590-3p, mmu-miR-615-5p, mmu-miR-654-3p, mmu-miR-664-3p, mmu-miR-665-3p, mmu-miR-666-3p, mmu-miR-669a-3-3p, mmu-miR-669a-3p, mmu-miR-669b-5p, mmu-miR-669c-3p, mmu-miR-669d-5p, mmu-miR-669e-5p,
mmu-miR-669f-3p, mmu-miR-669i, mmu-miR-669j, mmu-miR-669m-3p, mmu-miR-669m-5p, mmu-miR-669o-3p, mmu-miR-674-5p, mmu-miR-677-5p, mmu-miR-687, mmu-miR-690, mmu-miR-692, mmu-miR-693-5p, mmu-miR-694, mmu-miR-695, mmu-miR-696, mmu-miR-697, mmu-miR-7001-3p, mmu-miR-704, mmu-miR-706, mmu-miR-708-5p, mmu-miR-709, mmu-miR-712-5p, mmu-miR-717, mmu-miR-741-3p, mmu-miR-743a-3p,
mmu-miR-743b-3p, mmu-miR-744-5p, mmu-miR-758-3p, mmu-miR-759, mmu-miR-761, mmu-miR-762, mmu-miR-767, mmu-miR-7a-5p, mmu-miR-7b-5p, mmu-miR-802-5p, mmu-miR-804, mmu-miR-873a-5p, mmu-miR-875-3p, mmu-miR-875-5p, mmu-miR-876-5p, mmu-miR-877-5p, mmu-miR-878-5p, mmu-miR-880-3p, mmu-miR-881-3p, mmu-miR-882, mmu-miR-883a-3p, mmu-miR-883a-5p, mmu-miR-883b-3p, mmu-miR-883b-5p, mmu-miR-9-5p,
mmu-miR-93-5p, mmu-miR-96-3p, mmu-miR-98-5p, mmu-miR-99a-5p, mmu-miR-99b-5p
